Organism: Arabidopsis thaliana
Source: miEAA, miRBase Seed family mature

microRNAs (1):
ath-miR868-3p

microRNA set: UUCUUAA
